Organism: Sus scrofa
Source: Gene Ontology annotations
Aspect: molecular function
Evidence codes: IEA electronic annotation

Genes annotated directly (3):
- KCNJ11 (potassium inwardly rectifying channel subfamily J member 11): enables, IEA
- KCNA4 (potassium voltage-gated channel subfamily A member 4): enables, IEA
- KCNJ8 (potassium inwardly rectifying channel subfamily J member 8): enables, IEA

GO term: voltage-gated monoatomic ion channel activity involved in regulation of presynaptic membrane potential
Voltage-gated ion channel activity, occurring in the presynaptic membrane, involved in regulation of presynaptic membrane potential. This is a key step in synaptic transmission, following the arrival of an action potential at the synapse.
Identifier: GO:0099508
Synonyms: voltage gated ion channel activity involved in regulation of presynaptic membrane potential; voltage-dependent ion channel activity involved in regulation of pre-synaptic membrane potential; voltage-dependent ion channel activity involved in regulation of presynaptic membrane potential; voltage-gated ion channel activity involved in regulation of pre-synaptic membrane potential
Parent terms: is a voltage-gated monoatomic ion channel activity
